# Natural killer cell, Pancreas, Pancreatic Ductal Adenocarcinoma

Organism: Homo sapiens
Source: CellMarker 2.0
Tissue: Pancreas
Condition: Pancreatic Ductal Adenocarcinoma

Marker genes (1):
- NCR1 (natural cytotoxicity triggering receptor 1): experiment (PMID 33986743)

Cell Ontology: CL:0000623
Papers: Identification, Validation, and Utilization of Immune Cells in Pancreatic Ductal Adenocarcinoma Based on Marker Genes. Frontiers in immunology 2021 (PMID 33986743)
